# positive regulation of maintenance of mitotic sister chromatid cohesion

Organism: Gallus gallus
Source: Gene Ontology annotations
Aspect: biological process
Evidence codes: IEA electronic annotation; ISS sequence or structural similarity

Any process that increases the extent to which the association between sister chromatids of a replicated chromosome is maintained during a mitotic cell cycle.

Genes annotated directly (3):
- NSMCE2 (NSE2/MMS21 homolog, SMC5-SMC6 complex SUMO ligase): involved in, IEA
- SLF1 (SMC5-SMC6 complex localization factor 1): involved in, IEA
- SMC5 (structural maintenance of chromosomes 5): involved in, ISS

Further genes annotated to more specific terms (1):
BUB1

Identifier: GO:0034184
Parent terms: is a positive regulation of maintenance of sister chromatid cohesion; is a regulation of maintenance of mitotic sister chromatid cohesion
Regulates: positively regulates maintenance of mitotic sister chromatid cohesion
Child terms with annotated genes: positive regulation of maintenance of mitotic sister chromatid cohesion, centromeric (1)
